Organism: Homo sapiens
Source: Enrichr library GO Biological Process 2026
Set type: genes annotated to a Gene Ontology biological process
Resource: http://www.geneontology.org/

Genes (114):
- AAK1 (AP2 associated kinase 1)
- ABCA2 (ATP binding cassette subfamily A member 2)
- ADCYAP1 (adenylate cyclase activating polypeptide 1)
- AMOTL2 (angiomotin like 2)
- ATP13A2 (ATPase cation transporting 13A2)
- ATP5IF1 (ATP synthase inhibitory factor subunit 1)
- BDNF (brain derived neurotrophic factor)
- BORA (BORA aurora kinase A activator)
- CAMK1 (calcium/calmodulin dependent protein kinase I)
- CASP3 (caspase 3)
- CCDC66 (coiled-coil domain containing 66)
- CDH1 (cadherin 1)
- CDH2 (cadherin 2)
- CDKN2A (cyclin dependent kinase inhibitor 2A)
- CEP128 (centrosomal protein 128)
- CEP290 (centrosomal protein 290)
- CEP72 (centrosomal protein 72)
- CSNK1E (casein kinase 1 epsilon)
- CTNNB1 (catenin beta 1)
- CTSD (cathepsin D)
- DLG1 (discs large MAGUK scaffold protein 1)
- DNAJB2 (DnaJ heat shock protein family (Hsp40) member B2)
- DNAJB6 (DnaJ heat shock protein family (Hsp40) member B6)
- DSC2 (desmocollin 2)
- DSG2 (desmoglein 2)
- DSP (desmoplakin)
- DVL1 (dishevelled segment polarity protein 1)
- DVL3 (dishevelled segment polarity protein 3)
- DZIP1L (DAZ interacting zinc finger protein 1 like)
- EGF (epidermal growth factor)
- FBXW7 (F-box and WD repeat domain containing 7)
- FKBP1A (FKBP prolyl isomerase 1A)
- GBF1 (golgi brefeldin A resistant guanine nucleotide exchange factor 1)
- GHRH (growth hormone releasing hormone)
- GPC1 (glypican 1)
- GPC2 (glypican 2)
- GPC3 (glypican 3)
- GPC5 (glypican 5)
- GSK3B (glycogen synthase kinase 3 beta)
- HAX1 (HCLS1 associated protein X-1)
- HFE (homeostatic iron regulator)
- HSP90AA1 (heat shock protein 90 alpha family class A member 1)
- HSP90AB1 (heat shock protein 90 alpha family class B member 1)
- INPPL1 (inositol polyphosphate phosphatase like 1)
- INS (insulin)
- ITGB3 (integrin subunit beta 3)
- KCNAB2 (potassium voltage-gated channel subfamily A regulatory beta subunit 2)
- KDM1A (lysine demethylase 1A)
- KHDC3L (KH domain containing 3 like, subcortical maternal complex member)
- KIAA0586 (KIAA0586)
- KRT5 (keratin 5)
- MAP1A (microtubule associated protein 1A)
- MAP2 (microtubule associated protein 2)
- MAPK8 (mitogen-activated protein kinase 8)
- MAPRE1 (microtubule associated protein RP/EB family member 1)
- MAPT (microtubule associated protein tau)
- MMD (monocyte to macrophage differentiation associated)
- MMD2 (monocyte to macrophage differentiation associated 2)
- NEDD9 (neural precursor cell expressed, developmentally down-regulated 9)
- NKX3-1 (NK3 homeobox 1)
- NLRP5 (NLR family pyrin domain containing 5)
- OOEP (oocyte expressed protein)
- PARL (presenilin associated rhomboid like)
- PARP1 (poly(ADP-ribose) polymerase 1)
- PICALM (phosphatidylinositol binding clathrin assembly protein)
- PIN1 (peptidylprolyl cis/trans isomerase, NIMA-interacting 1)
- PINK1 (PTEN induced kinase 1)
- PKP3 (plakophilin 3)
- PLEKHM2 (pleckstrin homology and RUN domain containing M2)
- PPM1F (protein phosphatase, Mg2+/Mn2+ dependent 1F)
- PRKAA1 (protein kinase AMP-activated catalytic subunit alpha 1)
- PRKAA2 (protein kinase AMP-activated catalytic subunit alpha 2)
- PRKN (parkin RBR E3 ubiquitin protein ligase)
- RAB11A (RAB11A, member RAS oncogene family)
- RAB11B (RAB11B, member RAS oncogene family)
- RAB11FIP3 (RAB11 family interacting protein 3)
- RAB11FIP5 (RAB11 family interacting protein 5)
- RAB14 (RAB14, member RAS oncogene family)
- RAB23 (RAB23, member RAS oncogene family)
- RAB9A (RAB9A, member RAS oncogene family)
- RABGAP1L (RAB GTPase activating protein 1 like)
- RACK1 (receptor for activated C kinase 1)
- RSL1D1 (ribosomal L1 domain containing 1)
- SEPTIN12 (septin 12)
- SETD2 (SET domain containing 2, histone lysine methyltransferase)
- SFN (stratifin)
- SHH (sonic hedgehog signaling molecule)
- SLC26A4 (solute carrier family 26 member 4)
- SREBF1 (sterol regulatory element binding transcription factor 1)
- STX10 (syntaxin 10)
- STX6 (syntaxin 6)
- SUMO3 (small ubiquitin like modifier 3)
- SUMO4 (small ubiquitin like modifier 4)
- TERF2 (telomeric repeat binding factor 2)
- TESK1 (testis associated actin remodelling kinase 1)
- TMEM231 (transmembrane protein 231)
- TOR1A (torsin family 1 member A)
- TPR (translocated promoter region, nuclear basket protein)
- TRIM17 (tripartite motif containing 17)
- TRIM22 (tripartite motif containing 22)
- TRIM25 (tripartite motif containing 25)
- TRIM46 (tripartite motif containing 46)
- TRIM5 (tripartite motif containing 5)
- TRIM67 (tripartite motif containing 67)
- UFL1 (UFM1 specific ligase 1)
- USP8 (ubiquitin specific peptidase 8)
- VCP (valosin containing protein)
- VCPIP1 (valosin containing protein interacting protein 1)
- VIM (vimentin)
- VIP (vasoactive intestinal peptide)
- VPS4A (vacuolar protein sorting 4 homolog A)
- WDPCP (WD repeat containing planar cell polarity effector)
- YWHAG (tyrosine 3-monooxygenase/tryptophan 5-monooxygenase activation protein gamma)
- ZDHHC7 (zDHHC palmitoyltransferase 7)

Gene set: Regulation of Protein Localization (GO:0032880)
